Organism: Rattus norvegicus
Source: Alliance of Genome Resources disease annotations
Evidence codes: IEA electronic annotation

Associated genes (1):
- Gria1 (glutamate ionotropic receptor AMPA type subunit 1): implicated via orthology, IEA based on Gria1 (Mmu)

Disease: schizoaffective disorder
A psychotic disorder that is characterized by recurring episodes of mood fluctuations and a loss of contact with reality.
Identifier: DOID:5418
Synonyms: schizoaffective disorders
Parent terms: is a psychotic disorder; is a Psychotic Affective Disorders
